choroid invagination
Mus musculus, Alliance of Genome Resources curated wild-type expression

Identifier: EMAPA:17548
Parent terms: part of telencephalon
Child terms with annotated genes: choroid fissure (6); lateral ventricle choroid plexus (326)
Aspect: anatomical structure
Further genes annotated only to more specific terms: 303

Genes expressed here (131):
- 1700003E16Rik (RIKEN cDNA 1700003E16 gene): (TS23, RNA in situ) PMID:21267068
- Abcg5 (ATP binding cassette subfamily G member 5): (TS23, RNA in situ) PMID:21267068
- Acaa2 (acetyl-CoA acyltransferase 2): (TS23, RNA in situ) PMID:21267068
- Ace (angiotensin I converting enzyme): (TS23, RNA in situ) PMID:21267068
- Agbl4 (ATP/GTP binding protein-like 4): (TS23, RNA in situ) PMID:21267068
- Ak9 (adenylate kinase 9): (TS23, RNA in situ) PMID:21267068
- Aldh6a1 (aldehyde dehydrogenase family 6, subfamily A1): (TS23, RNA in situ) PMID:21267068
- Armc2 (armadillo repeat containing 2): (TS23, RNA in situ) PMID:21267068
- Atp11c (ATPase, class VI, type 11C): (TS23, RNA in situ) PMID:21267068
- Baiap2l1 (BAI1-associated protein 2-like 1): (TS23, RNA in situ) PMID:21267068
- Bbs9 (Bardet-Biedl syndrome 9): (TS23, RNA in situ) PMID:21267068
- Bmp4 (bone morphogenetic protein 4): (TS20, RNA in situ) PMID:9584130; (TS20, RNA in situ) PMID:11165475
- Bmp6 (bone morphogenetic protein 6): (TS20, RNA in situ) PMID:9584130; (TS20, RNA in situ) PMID:15147765
- Bmp7 (bone morphogenetic protein 7): (TS20, RNA in situ) PMID:9584130; (TS20, RNA in situ) PMID:11165475
- Bphl (biphenyl hydrolase like): (TS23, RNA in situ) PMID:21267068
- Brme1 (break repair meiotic recombinase recruitment factor 1): (TS23, RNA in situ) PMID:21267068
- Casp7 (caspase 7): (TS23, RNA in situ) PMID:21267068
- Casz1 (castor zinc finger 1): (TS20, RNA in situ) PMID:12351199
- Ccdc180 (coiled-coil domain containing 180): (TS23, RNA in situ) PMID:21267068
- Ccdc181 (coiled-coil domain containing 181): (TS23, RNA in situ) PMID:21267068
- Ccdc40 (coiled-coil domain containing 40): (TS23, RNA in situ) PMID:21267068
- Ccno (cyclin O): (TS23, RNA in situ) PMID:21267068
- Cep126 (centrosomal protein 126): (TS23, RNA in situ) PMID:21267068
- Cep152 (centrosomal protein 152): (TS23, RNA in situ) PMID:21267068
- Cfap263 (cilia and flagella associated protein 263): (TS23, RNA in situ) PMID:21267068
- Cfap298 (cilia and flagella associate protien 298): (TS23, RNA in situ) PMID:21267068
- Cfap91 (cilia and flagella associated protein 91): (TS23, RNA in situ) PMID:21267068
- Cldn2 (claudin 2): (TS23, RNA in situ) PMID:21267068
- Clybl (citrate lyase beta like): (TS23, RNA in situ) PMID:21267068
- Col8a1 (collagen, type VIII, alpha 1): (TS23, RNA in situ) PMID:21267068
- Cyb561 (cytochrome b-561): (TS23, RNA in situ) PMID:21267068
- Dalrd3 (DALR anticodon binding domain containing 3): (TS23, RNA in situ) PMID:21267068
- Dnah12 (dynein, axonemal, heavy chain 12): (TS23, RNA in situ) PMID:21267068
- Dnah6 (dynein, axonemal, heavy chain 6): (TS23, RNA in situ) PMID:21267068
- Dnah9 (dynein, axonemal, heavy chain 9): (TS23, RNA in situ) PMID:21267068
- Dnai4 (dynein axonemal intermediate chain 4): (TS23, RNA in situ) PMID:21267068
- Dnaja4 (DnaJ heat shock protein family (Hsp40) member A4): (TS23, RNA in situ) PMID:21267068
- Dnali1 (dynein, axonemal, light intermediate polypeptide 1): (TS23, RNA in situ) PMID:21267068
- Drc3 (dynein regulatory complex subunit 3): (TS23, RNA in situ) PMID:21267068
- Drc8 (dynein regulatory complex subunit 8): (TS23, RNA in situ) PMID:21267068
- Efhb (EF hand domain family, member B): (TS23, RNA in situ) PMID:21267068
- Efhc1 (EF-hand domain (C-terminal) containing 1): (TS23, RNA in situ) PMID:21267068
- Eno4 (enolase 4): (TS23, RNA in situ) PMID:21267068
- Epb41l4a (erythrocyte membrane protein band 4.1 like 4a): (TS23, RNA in situ) PMID:21267068
- Eps8l2 (EPS8-like 2): (TS23, RNA in situ) PMID:21267068
- Fam161a (family with sequence similarity 161, member A): (TS23, RNA in situ) PMID:21267068
- Fam167a (family with sequence similarity 167, member A): (TS23, RNA in situ) PMID:21267068
- Fam81a (family with sequence similarity 81, member A): (TS23, RNA in situ) PMID:21267068
- Firre (functional intergenic repeating RNA element): (TS23, RNA in situ) PMID:21267068
- Fras1 (Fraser extracellular matrix complex subunit 1): (TS23, RNA in situ) PMID:21267068
- Galnt7 (polypeptide N-acetylgalactosaminyltransferase 7): (TS23, RNA in situ) PMID:21267068
- Gba1 (glucosylceramidase beta 1): (TS20, RNA in situ) PMID:11749048
- Gpx7 (glutathione peroxidase 7): (TS23, RNA in situ) PMID:21267068
- Gsta4 (glutathione S-transferase, alpha 4): (TS23, RNA in situ) PMID:21267068
- Hfe (homeostatic iron regulator): (TS23, RNA in situ) PMID:21267068
- Hmgcs2 (3-hydroxy-3-methylglutaryl-Coenzyme A synthase 2): (TS23, RNA in situ) PMID:21267068
- Hydin (HYDIN, axonemal central pair apparatus protein): (TS23, RNA in situ) PMID:21267068
- Id1 (inhibitor of DNA binding 1, HLH protein): (TS20, RNA in situ) PMID:1426618
- Igsf1 (immunoglobulin superfamily, member 1): (TS23, RNA in situ) PMID:21267068
- Ikbke (inhibitor of kappaB kinase epsilon): (TS23, RNA in situ) PMID:21267068
- Itpr1 (inositol 1,4,5-trisphosphate receptor 1): (TS23, RNA in situ) PMID:21267068
- Kank1 (KN motif and ankyrin repeat domains 1): (TS23, RNA in situ) PMID:21267068
- Kpna1 (karyopherin subunit alpha 1): (TS23, RNA in situ) PMID:21267068
- Lgmn (legumain): (TS23, RNA in situ) PMID:21267068
- Lrpap1 (low density lipoprotein receptor-related protein associated protein 1): (TS23, RNA in situ) PMID:21267068
- Man2b2 (mannosidase 2, alpha B2): (TS23, RNA in situ) PMID:21267068
- Map3k19 (mitogen-activated protein kinase kinase kinase 19): (TS23, RNA in situ) PMID:21267068
- Mapk15 (mitogen-activated protein kinase 15): (TS23, RNA in situ) PMID:21267068
- Matn2 (matrilin 2): (TS23, RNA in situ) PMID:21267068
- Mdfic (MyoD family inhibitor domain containing): (TS23, RNA in situ) PMID:21267068
- Mir449a (microRNA 449a): (TS20, RNA in situ) PMID:20558326
- Mir449c (microRNA 449c): (TS20, RNA in situ) PMID:20558326
- Mlf1 (myeloid leukemia factor 1): (TS23, RNA in situ) PMID:21267068
- Mospd1 (motile sperm domain containing 1): (TS23, RNA in situ) PMID:21267068
- Msx1 (msh homeobox 1): (TS20, RNA in situ) PMID:15147765; (TS20, RNA in situ) PMID:1685989; 2 more
- Msx2 (msh homeobox 2): (TS20, RNA in situ) PMID:9584130
- Mtch1 (mitochondrial carrier 1): (TS23, RNA in situ) PMID:21267068
- Myo7a (myosin VIIA): (TS23, RNA in situ) PMID:21267068
- Naaa (N-acylethanolamine acid amidase): (TS23, RNA in situ) PMID:21267068
- Naga (N-acetyl galactosaminidase, alpha): (TS23, RNA in situ) PMID:21267068
- Nbl1 (NBL1, DAN family BMP antagonist): (TS23, RNA in situ) PMID:21267068
- Nek5 (NIMA (never in mitosis gene a)-related expressed kinase 5): (TS23, RNA in situ) PMID:21267068
- Npr3 (natriuretic peptide receptor 3): (TS23, RNA in situ) PMID:21267068
- Nsun7 (NOL1/NOP2/Sun domain family, member 7): (TS23, RNA in situ) PMID:21267068
- Odr4 (odr4 GPCR localization factor homolog): (TS23, RNA in situ) PMID:21267068
- Otx2 (orthodenticle homeobox 2): (TS20, RNA in situ) PMID:15147765
- Pbxip1 (pre B cell leukemia transcription factor interacting protein 1): (TS23, RNA in situ) PMID:21267068
- Pcp4l1 (Purkinje cell protein 4-like 1): (TS20, RNA in situ) PMID:15053978
- Pdgfa (platelet derived growth factor, alpha): (TS23, RNA in situ) PMID:21267068
- Phactr2 (phosphatase and actin regulator 2): (TS23, RNA in situ) PMID:21267068
- Plekha4 (pleckstrin homology domain containing A4): (TS23, RNA in situ) PMID:21267068
- Podn (podocan): (TS23, RNA in situ) PMID:21267068
- Pole2 (polymerase (DNA directed), epsilon 2 (p59 subunit)): (TS23, RNA in situ) PMID:21267068
- Prr32 (proline rich 32): (TS23, RNA in situ) PMID:21267068
- Pthlh (parathyroid hormone-like peptide): (TS20, RNA in situ) PMID:8840192
- Ptprm (protein tyrosine phosphatase receptor type M): (TS20, knock-in reporter) PMID:12895029
- Rd3 (retinal degeneration 3): (TS23, RNA in situ) PMID:21267068
- Rsph3a (radial spoke 3A homolog (Chlamydomonas)): (TS23, RNA in situ) PMID:21267068
- Rsph3b (radial spoke 3B homolog (Chlamydomonas)): (TS23, RNA in situ) PMID:21267068
- S100a4 (S100 calcium binding protein A4): (TS23, RNA in situ) PMID:21267068
- Serhl (serine hydrolase-like): (TS23, RNA in situ) PMID:21267068
- Sgk1 (serum/glucocorticoid regulated kinase 1): (TS23, RNA in situ) PMID:21267068
- Shh (sonic hedgehog signaling molecule): (TS20, RNA in situ) PMID:11165475
- Ska3 (spindle and kinetochore associated complex subunit 3): (TS23, RNA in situ) PMID:21267068
- Slc16a9 (solute carrier family 16 (monocarboxylic acid transporters), member 9): (TS23, RNA in situ) PMID:21267068
- Slc24a5 (solute carrier family 24, member 5): (TS23, RNA in situ) PMID:21267068
- Slc25a13 (solute carrier family 25 (mitochondrial carrier, adenine nucleotide translocator), member 13): (TS23, RNA in situ) PMID:21267068
- Slc31a1 (solute carrier family 31, member 1): (TS23, RNA in situ) PMID:21267068
- Slc39a12 (solute carrier family 39 (zinc transporter), member 12): (TS23, RNA in situ) PMID:21267068
- Slc6a15 (solute carrier family 6 (neurotransmitter transporter), member 15): (TS23, RNA in situ) PMID:21267068
- Slc7a10 (solute carrier family 7 (cationic amino acid transporter, y+ system), member 10): (TS23, RNA in situ) PMID:21267068
- Slc7a11 (solute carrier family 7 (cationic amino acid transporter, y+ system), member 11): (TS23, RNA in situ) PMID:21267068
- Slco1a4 (solute carrier organic anion transporter family, member 1a4): (TS23, RNA in situ) PMID:21267068
- Smim14 (small integral membrane protein 14): (TS23, RNA in situ) PMID:21267068
- Smim5 (small integral membrane protein 5): (TS23, RNA in situ) PMID:21267068
- Smpd1 (sphingomyelin phosphodiesterase 1, acid lysosomal): (TS23, RNA in situ) PMID:21267068
- Spa17 (sperm autoantigenic protein 17): (TS23, RNA in situ) PMID:21267068
- Spint2 (serine protease inhibitor, Kunitz type 2): (TS23, RNA in situ) PMID:21267068
- Stat3 (signal transducer and activator of transcription 3): (TS23, RNA in situ) PMID:21267068
- Tctn3 (tectonic family member 3): (TS23, RNA in situ) PMID:21267068
- Tekt4 (tektin 4): (TS23, RNA in situ) PMID:21267068
- Tgfbr3 (transforming growth factor, beta receptor III): (TS23, RNA in situ) PMID:21267068
- Tmem138 (transmembrane protein 138): (TS23, RNA in situ) PMID:21267068
- Trp73 (transformation related protein 73): (TS23, RNA in situ) PMID:21267068
- Ttll5 (tubulin tyrosine ligase-like family, member 5): (TS23, RNA in situ) PMID:21267068
- Ttr (transthyretin): (TS20, RNA in situ) PMID:10729342; (TS20, RNA in situ) PMID:15147765
- Ugt1a2 (UDP glucuronosyltransferase 1 family, polypeptide A2): (TS23, RNA in situ) PMID:21267068
- Ugt1a7c (UDP glucuronosyltransferase 1 family, polypeptide A7C): (TS23, RNA in situ) PMID:21267068
- Wdpcp (WD repeat containing planar cell polarity effector): (TS23, RNA in situ) PMID:21267068
- Wdr90 (WD repeat domain 90): (TS23, RNA in situ) PMID:21267068
- Wnt3a (WNT family member 3A): (TS20, RNA in situ) PMID:2001840
